regulation of excitatory synapse pruning
Gallus gallus, Gene Ontology annotations

Any process that modulates the frequency, rate or extent of excitatory synapse pruning.

Identifier: GO:1905810
Parent terms: is a regulation of synapse pruning
Regulates: regulates excitatory synapse pruning
Aspect: biological process
Evidence codes: IEA electronic annotation

Genes annotated directly (1):
- KCNK13 (potassium two pore domain channel subfamily K member 13): involved in, IEA
